respiratory gaseous exchange by respiratory system (GO:0007585)
Homo sapiens, miEAA, GO Annotations indirect mature

microRNAs (99):
hsa-miR-122-5p, hsa-miR-1257, hsa-miR-1279, hsa-miR-128-3p, hsa-miR-1293, hsa-miR-1343-5p, hsa-miR-148b-3p, hsa-miR-153-3p, hsa-miR-181a-5p, hsa-miR-181b-5p, hsa-miR-183-3p, hsa-miR-195-5p, hsa-miR-199a-5p, hsa-miR-199b-5p, hsa-miR-200c-3p, hsa-miR-203a-3p, hsa-miR-203b-5p, hsa-miR-2115-3p, hsa-miR-218-5p, hsa-miR-224-5p, hsa-miR-27b-3p, hsa-miR-29a-3p, hsa-miR-30a-5p, hsa-miR-30b-5p, hsa-miR-30c-5p,
hsa-miR-30d-5p, hsa-miR-30e-5p, hsa-miR-3120-3p, hsa-miR-3151-5p, hsa-miR-3179, hsa-miR-335-5p, hsa-miR-33b-3p, hsa-miR-340-3p, hsa-miR-342-5p, hsa-miR-3529-5p, hsa-miR-3606-5p, hsa-miR-3611, hsa-miR-371a-3p, hsa-miR-371b-3p, hsa-miR-377-3p, hsa-miR-379-5p, hsa-miR-4267, hsa-miR-4273, hsa-miR-4302, hsa-miR-4314, hsa-miR-4447, hsa-miR-4451, hsa-miR-4460, hsa-miR-4472, hsa-miR-448,
hsa-miR-4480, hsa-miR-4483, hsa-miR-4536-5p, hsa-miR-4650-3p, hsa-miR-4651, hsa-miR-4664-5p, hsa-miR-4667-5p, hsa-miR-4676-5p, hsa-miR-4677-5p, hsa-miR-4700-5p, hsa-miR-4710, hsa-miR-4717-3p, hsa-miR-4790-3p, hsa-miR-491-5p, hsa-miR-505-5p, hsa-miR-515-3p, hsa-miR-519e-3p, hsa-miR-548ag, hsa-miR-548ai, hsa-miR-548ba, hsa-miR-5580-3p, hsa-miR-570-5p, hsa-miR-575, hsa-miR-590-3p, hsa-miR-592,
hsa-miR-597-5p, hsa-miR-608, hsa-miR-6080, hsa-miR-637, hsa-miR-6718-5p, hsa-miR-6737-5p, hsa-miR-6739-3p, hsa-miR-6742-5p, hsa-miR-6747-5p, hsa-miR-6796-5p, hsa-miR-6812-5p, hsa-miR-6819-5p, hsa-miR-6827-5p, hsa-miR-6864-5p, hsa-miR-6869-5p, hsa-miR-7155-5p, hsa-miR-7156-5p, hsa-miR-7515, hsa-miR-7855-5p, hsa-miR-8055, hsa-miR-8081, hsa-miR-8089, hsa-miR-876-3p, hsa-miR-939-5p
